# ZNF497 (zinc finger protein 497)

Organism: Homo sapiens
Source: ChEA3 tissue library, lung
Content: genes co-expressed with the factor in samples of this tissue

Co-expressed genes (300):
RPL21P112, RP11-465N4.2, TMEM14DP, SPRYD3, RP11-771F20.1, RALBP1, HMGB1P45, RP11-305B6.1, LENG9, RCVRN, SMARCE1P1, CFL1, HSPA8P18, ZFHX4, RP11-434D12.1, DNAAF8, CTD-2290C23.2, KBTBD12, PHKG1, FGF9, GSTT4, AOC4P, MTND1P15, NCBP3, CTRL,
RP11-151F5.2, RP11-3D23.1, RP11-701I24.1, GSTM4, RP11-546B8.5, CTC-329H14.1, BCL2L13, COL27A1, DAZAP1, SPDYE21, NPM1P39, ST13P5, RABGGTA, RP5-994D16.12, SLC7A9, AC006335.11, LRRC58, ZNF446, E2F6, RPS6P20, NPM1P33, RP11-464D20.2, HSPA8P7, RP11-162A23.5, GTF2IRD1,
TMEM14B, KCNA4, RNF214, DDX50, EIF5AP2, MAP1S, RP3-342P20.2, GNB1L, EIF5P1, TIMM8B, GGACT, RBM41, SLC8B1, HOXA5, MRE11, ACTG1P17, LRRC3, RP11-529H20.3, SRP72P2, COMMD10, HOXB5, SYNC, ZNF490, HDDC2, TBC1D2,
CCDC136, MIXL1, TKFC, SNAPC1, YBX1P10, RP11-401E5.2, ASNSD1, RP11-475C16.1, FAM222B, RBM43, C3orf62, C11orf68, EEF1A1P7, MTF2, TUBB6, RPL36A-HNRNPH2, EEF1A1P4, SRP54-AS1, CTD-2192J16.22, AC110926.4, CYP2B6, AGPAT3, RP11-347C12.3, SLC38A5, RP11-367E12.4,
AS3MT, RUFY2, GAPDHP72, CTC-479C5.12, MRO, FUT8, PDCD2, ZNF816, MLIP, MICOS10, KIAA0930, ACTG1P14, YBX1P1, EEF1A1P22, WBP4, ZFP30, FUT1, ARHGEF18, PGAM1, TSHZ3, DYNC1LI1, AGBL2, RP11-617J18.1, FAHD2CP, TREH,
CINP, RAX2, MED18, ZIK1, DGCR5, MTCO1P25, EID2, RPL21P131, PPP2R5B, SUCLG1, MAN2A1, CHRNE, RPS7P1, CPB1, ZNF563, AC074019.2, TMEM260, HSD17B13, SRP68, PDAP1, TSGA13, ATG10, EEF1AKMT3, F2RL3, PTGR1,
FANCM, CENPH, SRPK2, ZACN, AC012454.4, POLR3A, RP2, DENND10, LY6G5B, ZNF675, PEX2, CIB2, GPRASP3, TBC1D3I, ZNF771, MRRF, ANKMY1, TMEM266, SLC38A7, CNN2, RPS7P11, RTF1, ANP32B, METTL15, EIF2D,
HMBS, TCEAL4, CWC27, SCO1, TMEM143, RP11-358L22.2, LAMTOR4, OMA1, RUNDC1, LRTOMT, LCAT, BCL2L14, C2orf92, SEC61A2, GTF2IRD1P1, FST, ST8SIA3, RP13-130D24.1, CEACAM19, TCP11L1, RAB4B, PSMF1, AC008132.13, BEND6, NSMCE2,
RDH5, ANKS3, CLDN16, ELOCP33, CUL5, YIPF3, ANGPT4, CARM1LP, TEPSIN, FRA10AC1, TPM2, TSEN2, BRD10, ZNF783, ZNF724, SPACA9, IMMP2L, SLC48A1, GPAA1P2, USP22, PTENP1, AP003068.18, MAGEH1, FAM3A, APBA3,
REX1BD, DYM, PAQR7, AC016712.1, PTMA, C12orf75, LASP1NB, VPS13D, HNF1A, RANBP3, PLA2G2C, ARSK, CLTCL1, RP13-93L13.2, CEP19, MAPT, POLR2F, MMAA, C16orf95, RP11-208P4.1, PGK1, AVPI1, FOXJ2, DIP2C-AS1, ADSS2,
MYO19, CBR3, POP1, ARMC10, MLLT3, STK10, COG2, PRR16, SSTR2, RP4-800G7.2, RPUSD3, ZNF394, ENDOV, USP5, POMT2, PXDN, RP3-499B10.3, ZNF283, BICD1, MCM9, P3H4, OBI1, MIEF1, PCYOX1, CCDC43,
HOMEZ, RP11-483G21.3, TIMM22, CNIH1, ARMCX7P, RPP25L, CREB3L1, RP11-33O4.2, FAM114A1, THY1, ZMAT5, RNF7, ZNF503, JHY, PROSER2, ZNF281, CALM3, ZNF613, DHTKD1, ANKZF1, KLHL42, NBR2, ZCRB1, KCNJ11, NDUFS4
